Organism: Homo sapiens
Source: Harmonizome dataset Reactome Pathways 2014
Set type: pathway

Genes (118):
DDOST, NEU3, EDEM1, SLC35A1, MAN2A1, CALR, ST3GAL5, B4GALT4, RPN1, MAN1B1, UGGT2, FUT8, SEC24D, CMAS, SRD5A3, GNE, SEC23A, ST6GALNAC4, MGAT3, ST6GALNAC2, MGAT2, ST8SIA6, GANAB, SEC31A, ALG5,
SAR1B, ALG1, STT3A, ALG3, B4GALT3, PMM2, NPL, NANP, B4GALT2, MOGS, GLB1, UGGT1, UAP1, ST6GALNAC3, SLC17A5, CANX, NEU1, DPM3, MLEC, MANEA, NANS, ST6GAL2, PMM1, ST3GAL3, ST6GALNAC6,
NEU2, CTSA, ALG10B, ALG2, ALG9, MGAT4B, DPAGT1, RPN2, MGAT1, SEC24C, ST3GAL6, EDEM3, SEC24A, ALG10, SEC24B, GMPPB, PRKCSH, ALG12, GNPNAT1, ST8SIA2, ALG14, ST3GAL4, DHDDS, MAGT1, MGAT5,
MPDU1, LMAN1, ST6GAL1, ST3GAL1, ST8SIA1, ALG13, DPM1, MGAT4C, ST6GALNAC1, ALG11, ALG6, GFPT2, GMPPA, ST8SIA3, MPI, ST6GALNAC5, ST3GAL2, DOLK, NEU4, MAN1C1, MCFD2, MAN1A1, DOLPP1, ALG8, B4GALT1,
SEC13, DPM2, MGAT4A, DAD1, PREB, MAN1A2, PGM3, GFPT1, MVD, MAN2A2, B4GALT5, PDIA3, B4GALT6, RFT1, ST8SIA4, EDEM2, ST8SIA5, TUSC3

Gene set: Defective ALG2 causes ALG2-CDG (CDG-1i)
